PMC11982601-IMM-175-84-s002.xlsx-HMC3_LPS-Protein_IRF6
Homo sapiens, Harmonizome dataset Rummagene Transcription Factor Associations 2026

Study: PMC11982601
Set type: transcription factor
Association: gene-transcription factor associations from automated text-mining of biomedical literature
Measurement: association by text-mining

Genes (11):
- ALDH4A1 (aldehyde dehydrogenase 4 family member A1)
- BRD4 (bromodomain containing 4)
- CD68 (CD68 molecule)
- HELLS (helicase, lymphoid specific)
- NFYA (nuclear transcription factor Y subunit alpha)
- PURB (purine rich element binding protein B)
- SMARCD2 (SWI/SNF related BAF chromatin remodeling complex subunit D2)
- TGOLN2 (trans-golgi network protein 2)
- THEMIS2 (thymocyte selection associated family member 2)
- TRIAP1 (TP53 regulated inhibitor of apoptosis 1)
- WFS1 (wolframin ER transmembrane glycoprotein)
